Organism: Homo sapiens
Source: Harmonizome dataset Pathway Commons Protein-Protein Interactions
Set type: interacting protein
Association: protein-protein associations from low-throughput or high-throughput protein-protein interaction data
Measurement: association by data aggregation

Genes (551):
ARID4A, ARPC5, CAND1, KTN1, RPS17, TUBA8, TUBB4B, MBD3, NPM1, PCCB, H2BC9, RPL37A, CDK13, H2AC14, HNRNPAB, RPL32, RPS15A, CKB, CFL1, PCNA, LDHA, SIN3B, STXBP5, UBR5, H3C2,
TAF1, RUVBL1, ARHGAP32, ADAR, FUS, EZH2, HSPA1B, GEMIN5, RPL36AL, DDX1, SERBP1, PIK3CA, BRCA1, RPL26, DHRS2, SIN3A, DKC1, PABPN1, DPY30, SUZ12, PIK3CB, H2AC6, CLNS1A, H1-10, HSPA9,
MAPK14, TUBA4A, RANGAP1, SNRPB, KCTD3, DYNC2H1, TTN, WDR6, BLOC1S1, SNRPD1, CTPS1, POLR2B, KCNAB1, H2AC19, HNRNPUL1, SUPT16H, DDX17, RPS20, ARRB1, DNM1, HNRNPDL, LRP4, MOV10, RPS12, H3C15,
RUVBL2, G3BP1, YWHAQ, PHB2, POLR1C, GATAD2B, NISCH, PPP2R1A, SMC3, RPL22, VIM, RPL13A, GATAD2A, DGKG, DDX5, MAPK1, H2BC7, SRSF1, ZRANB2, BACH2, BCLAF1, MCCC2, CHD3, KAT5, SDC3,
ELAVL1, GAPDH, BRMS1, CNGA3, YWHAE, HNRNPA1L2, MEPCE, HDAC1, PCMT1, MIB2, TUBB2A, DNAH3, MAP3K1, H2AC20, RPL36, ATR, ARRB2, UBC, BCL9, TCF7, LIMA1, SRSF3, POLR1G, H2BC3, SLC25A6,
PIK3R2, DCD, TPM4, C1QBP, NCAPH2, RANBP9, SPTAN1, RPS3A, SPTBN1, ILF2, TCF7L2, ERH, ACACA, SPIN1, IRS4, BORCS5, TMPO, H2BC1, RANBP2, H1-2, TUBA1C, RBBP4, CALD1, RPS5, SF3B1,
HSPA1L, BAZ2A, CPA1, MSH6, NASP, PPP1R12A, DGKE, LRP1B, PLA1A, DNMT3B, H2BC15, HDLBP, HNRNPU, YBX1, RO60, NEFH, H3-3A, HDAC2, RPS7, BORCS7, IGF2BP3, PIK3R3, CAPZA2, PHF21A, HNRNPA1,
MYO1C, P4HB, SIRT1, AP2A1, HEXA, RPL3, SAP30BP, FLNA, H2BC14, PPM1A, THRAP3, TCOF1, POLR1B, DDX6, ENO1, NCAPD3, ZCCHC3, ACTA1, SAP18, AIRE, RAB11FIP5, CHD6, PPM1B, SPINDOC, RAB1A,
ZYX, CDK7, KIF3A, RPL18A, RPL5, XRN2, RPL30, CTNNB1, RPL19, PABPC1, RPS23, RPL11, RPL17, RPN2, PRKRA, XPOT, ARR3, TUBB4A, GRPEL1, FUBP1, POLR1F, DGKZ, CAPZA1, RPL27, CDK1,
H2BC13, PIP, HNRNPA2B1, EIF4B, NKTR, USP24, TOP2A, LMNB1, CLTB, POTEKP, LGALS1, CD81, SRSF6, RPL21, RPS8, H2BC18, POLR1E, HNRNPH2, RPL31, RPS19, SPIN3, MSH2, RPS24, AP2B1, RAD51C,
NAP1L1, RBBP7, DDX3X, SNRPD3, PCCA, DHX15, SRSF2, FBL, H2BC5, DMD, MOB1A, UBB, DDX21, RPL13AP3, FAU, RPS6, KIF26A, RPS11, CSNK2A1, IGF2BP1, MTA3, RPL23A, E2F1, S100A9, CAPN1,
H2BC21, RPS18, SRRM2, PIK3C2A, ACTG2, EEF1A1P5, HNRNPA0, RPL36A, ROCK1, YES1, KDM6B, KPNB1, HNRNPD, EEF1A1, PFKFB3, MYH1, ATP5F1B, HSP90AB1, CTNNA1, SRSF5, ACTA2, POLR1A, HNRNPM, GCN1, RPL7,
RPL18, HNRNPH3, NUCLEOLIN, CLIC1, MYC, HSPA5, HNRNPF, TBL1XR1, PTBP1, WDR26, NOP56, HNRNPA3, EEF2, RTRAF, CTNND1, CLTA, RPLP2, ASH2L, MAPKAPK3, HSPA7, KMT5A, ARHGEF6, CSNK1A1L, YWHAZ, EP300,
YWHAB, NOLC1, MCM5, KDM1A, DGKH, STK38L, IGF2BP2, SF3B3, IPO7, DBN1, NAA10, RPL7A, CPNE8, L1RE1, SNRPD2, EDC4, ACTBL2, SUDS3, HDAC3, RPL8, XRCC5, RPS2, H2BC26, AP3D1, HDAC8,
YBX3, TRIM28, RB1, RPL35, SMC1A, MRPL12, BCL9L, RBBP5, PABPC4, H2AJ, HMG20B, WDR77, POTEE, CALM1, RPLP1, APLP1, LEO1, ILF3, PRDM9, STK38, NCOR2, MAPK11, H2BC11, RPL28, MPRIP,
LDHB, RBMX, PIK3R1, PKM, UBA52, ARID4B, CREBBP, SMARCA5, SAP130, RPSA, RPL24, RAD21, PYGO1, ACTB, GDI1, H2AC4, MCM2, TRRAP, RPS3, RRP8, GPS2, UBTF, RPL27A, EEF1A2, MTA2,
EIF2AK4, PRMT1, G3BP2, DHX30, CLTC, RPL4, PABPC3, YWHAG, CHUK, H4C6, POTEF, RALY, SAP30, NDUFS1, SAG, PYGO2, MCM6, FASN, POLR2E, SDHA, RPL10A, REST, HNRNPK, MYBBP1A, VPS35,
H2AC13, NCAPG2, SCYL2, H2AX, EED, H2AC21, H2AC12, IGSF8, CAMK2D, CDK3, MAX, TMOD3, RPS9, PARP1, HNRNPL, LGALS3BP, TCF7L1, RBM10, PRMT5, EHMT1, TBL1X, MYL12B, CPNE1, CTTN, HSPD1,
MEN1, LEF1, EFTUD2, PTCH2, H2AC25, NONO, SYNCRIP, RNF20, RPS10, KMT2D, DYNC1H1, DHX9, CCNB1, XRCC6, RCOR1, TUBB3, DYNLL1, NOP10, H2BC12, TEX15, SUV39H1, TRPV4, CKAP4, PSMC3IP, MAP1B,
RPL35A, KIF2C, HNRNPC, YWHAH, RPL26L1, DDX3Y, RPS13, RPL34, LBR, H2AC7, MATR3, RPL14, RPLP0, ARHGAP21, TUBA3C, MYH9, XPO1, RPS26, BOLA2, RNF40, HSP90AA1, ARPC5L, TUBB, SLC25A5, COPRS,
H1-1, RPL12, TUBA1A, SRP9, ICAM1, MCM3, MTA1, STAU1, INA, EHMT2, CSN2, HNRNPH1, PPIA, H2BC12L, HDAC10, RPL6, NUP93, PCBP2, DNMT1, MYH10, ALYREF, CCT6A, RPL15, MCCC1, ANXA2,
ATXN2L, CHD4, RPS4X, GSN, NKRF, H3-4, RPL23, HSPA8, RGS3, MYL6, ATF2, MND1, SLC25A4, UPF1, SRSF4, NCOR1, ATP5F1A, SFPQ, TAB1, HNRNPR, SAP30L, EIF3I, HTATSF1, PRKDC, SF3B2,
POLR2A

Gene list: HIST1H2BO
histone cluster 1, H2bo. Histones are basic nuclear proteins that are responsible for the nucleosome structure of the chromosomal fiber in eukaryotes. Two molecules of each of the four core histones (H2A, H2B, H3, and H4) form an octamer, around which approximately 146 bp of DNA is wrapped in repeating units, called nucleosomes. The linker histone, H1, interacts with linker DNA between nucleosomes and functions in the compaction of chromatin into higher order structures. This gene is intronless and encodes a member of the histone H2B family. Transcripts from this gene lack polyA tails but instead contain a palindromic termination element. This gene is found in the small histone gene cluster on chromosome 6p22-p21.3. [provided by RefSeq, Jul 2008] (NCBI Entrez Gene Database, 8348)
Link: http://www.ncbi.nlm.nih.gov/gene/8348
